GO term: secretin receptor activity
Species: Bos taurus
Database: Gene Ontology annotations
Description: Combining with secretin to initiate a change in cell activity.
Identifier: GO:0015055
Parent terms: is a G protein-coupled receptor activity
Aspect: molecular function
Evidence codes: IEA electronic annotation

Genes annotated directly (1):
- SCTR (secretin receptor): enables, IEA
